# PMC1436036__F12

Organism: Homo sapiens
Source: Harmonizome dataset PFOCR Pathway Figure Associations 2024
Set type: pathway
Association: protein-pathway associations extracted from figures in published literature
Measurement: association by literature curation

Core signaling pathway downstream from V2R occupation in IMCD (Pathway Figure Optical Character Recognition, )

Genes (18):
- ACTB (actin beta)
- ADCY3 (adenylate cyclase 3)
- PRKAR1B (protein kinase cAMP-dependent type I regulatory subunit beta)
- AVP (arginine vasopressin)
- MYLK (myosin light chain kinase)
- ARRB2 (arrestin beta 2)
- PDE7A (phosphodiesterase 7A)
- GAPDH (glyceraldehyde-3-phosphate dehydrogenase)
- MYH10 (myosin heavy chain 10)
- PDE2A (phosphodiesterase 2A)
- AVPR2 (arginine vasopressin receptor 2)
- PDE1C (phosphodiesterase 1C)
- GRK4 (G protein-coupled receptor kinase 4)
- GNAS (GNAS complex locus)
- ADCY6 (adenylate cyclase 6)
- STX7 (syntaxin 7)
- AQP2 (aquaporin 2)
- RYR1 (ryanodine receptor 1)

Study: PMC1436036
Link: https://pfocr.wikipathways.org/figures/PMC1436036__F12.html
